Gene list: DIMENSIONAL PSYCHOPATHOLOGY (COGNITIVE)
Species: Homo sapiens
Database: Enrichr library GWAS Catalog 2025
Set type: genes mapped to variants associated with a trait
Resource: https://www.ebi.ac.uk/gwas

Genes (12):
CDH12 COA4 DNAJB13 FPR3 MRPL48 PAAF1 PLEKHB1 RAB6A RPH3AL SDK1 THBS2 ZNF577
